Cell type: Stem cell, Muscle, Sarcoma
Species: Homo sapiens
Database: CellMarker 2.0
Cell Ontology: CL:0000034
Papers: RUNX-1 and CD44 as markers of resident stem cell derivation in undifferentiated intimal sarcoma of pulmonary artery. Histopathology 2012 (PMID 22690828)
Tissue: Muscle
Condition: Sarcoma

Marker genes (2):
- CD44 (CD44 molecule (IN blood group)): experiment (PMID 22690828)
- RUNX1 (RUNX family transcription factor 1): experiment (PMID 22690828)
